mating-type factor pheromone receptor activity
Candidozyma auris, Gene Ontology annotations

Combining with a mating-type factor pheromone to initiate a change in cell activity.

Identifier: GO:0004932
Parent terms: is a G protein-coupled peptide receptor activity; is a pheromone receptor activity
Aspect: molecular function
Evidence codes: IEA electronic annotation

Genes annotated directly: enables, IEA (4):
B9J08_002069 B9J08_005083 CJI97_002260 CJI97_005168
